Organism: Mus musculus
Source: miEAA, GO Annotations indirect mature

microRNAs (30):
- mmu-miR-34b-5p
- mmu-miR-466m-3p
- mmu-miR-129-5p
- mmu-miR-466o-3p
- mmu-miR-1938
- mmu-miR-668-3p
- mmu-miR-363-5p
- mmu-miR-340-5p
- mmu-miR-759
- mmu-miR-3089-5p
- mmu-miR-495-3p
- mmu-miR-1195
- mmu-miR-1192
- mmu-miR-301b-3p
- mmu-miR-24-3p
- mmu-miR-466f-3p
- mmu-miR-3065-5p
- mmu-miR-696
- mmu-miR-149-5p
- mmu-miR-150-5p
- mmu-miR-421-5p
- mmu-miR-21a-5p
- mmu-miR-185-5p
- mmu-miR-3473a
- mmu-miR-882
- mmu-miR-3082-5p
- mmu-miR-541-5p
- mmu-miR-546
- mmu-miR-134-5p
- mmu-miR-713

microRNA set: respiratory electron transport chain (GO:0022904)
